Set: monomer
Species: Homo sapiens
Database: Harmonizome dataset GeneRIF Biological Term Annotations
Set type: biological term
Association: gene-biological term associations from literature-supported statements describing functions of genes
Measurement: association by literature curation

Genes (147):
- CCL4 (C-C motif chemokine ligand 4)
- TNNI3 (troponin I3, cardiac type)
- RNF168 (ring finger protein 168)
- MUC5AC (mucin 5AC, oligomeric mucus/gel-forming)
- XRCC1 (X-ray repair cross complementing 1)
- TPSAB1 (tryptase alpha/beta 1)
- HIP1 (huntingtin interacting protein 1)
- APOE (apolipoprotein E)
- PGLYRP1 (peptidoglycan recognition protein 1)
- LSS (lanosterol synthase)
- LCN2 (lipocalin 2)
- UCHL1 (ubiquitin C-terminal hydrolase L1)
- CALCRL (calcitonin receptor like receptor)
- EPM2A (EPM2A glucan phosphatase, laforin)
- TWF1 (twinfilin actin binding protein 1)
- DDB2 (damage specific DNA binding protein 2)
- ELN (elastin)
- ACTR3 (actin related protein 3)
- UBE2V2 (ubiquitin conjugating enzyme E2 V2)
- MC1R (melanocortin 1 receptor)
- ACTR2 (actin related protein 2)
- APOC2 (apolipoprotein C2)
- CXCL8 (C-X-C motif chemokine ligand 8)
- VDAC1 (voltage dependent anion channel 1)
- CUL4A (cullin 4A)
- GHSR (growth hormone secretagogue receptor)
- RAN (RAN, member RAS oncogene family)
- AMBP (alpha-1-microglobulin/bikunin precursor)
- SELENBP1 (selenium binding protein 1)
- TFF3 (trefoil factor 3)
- MDM2 (MDM2 proto-oncogene)
- S100A7A (S100 calcium binding protein A7A)
- ITK (IL2 inducible T cell kinase)
- SLC6A1 (solute carrier family 6 member 1)
- ITGA5 (integrin subunit alpha 5)
- WAS (WASP actin nucleation promoting factor)
- SNCG (synuclein gamma)
- CYP2E1 (cytochrome P450 family 2 subfamily E member 1)
- CXCL12 (C-X-C motif chemokine ligand 12)
- S100A4 (S100 calcium binding protein A4)
- TTR (transthyretin)
- SERPINA1 (serpin family A member 1)
- GDF5 (growth differentiation factor 5)
- HSPE1 (heat shock protein family E (Hsp10) member 1)
- SLC19A1 (solute carrier family 19 member 1)
- CALCA (calcitonin related polypeptide alpha)
- TG (thyroglobulin)
- TSHR (thyroid stimulating hormone receptor)
- PTEN (phosphatase and tensin homolog)
- CCT2 (chaperonin containing TCP1 subunit 2)
- CCR5 (C-C motif chemokine receptor 5)
- HPRT1 (hypoxanthine phosphoribosyltransferase 1)
- APOBEC3G (apolipoprotein B mRNA editing enzyme catalytic subunit 3G)
- GALT (galactose-1-phosphate uridylyltransferase)
- BST1 (bone marrow stromal cell antigen 1)
- STIP1 (stress induced phosphoprotein 1)
- RASA4 (RAS p21 protein activator 4)
- HDAC2 (histone deacetylase 2)
- LRRK2 (leucine rich repeat kinase 2)
- DCN (decorin)
- TGFBI (transforming growth factor beta induced)
- SAG (S-antigen visual arrestin)
- DUSP6 (dual specificity phosphatase 6)
- PTGS2 (prostaglandin-endoperoxide synthase 2)
- RACGAP1 (Rac GTPase activating protein 1)
- FGB (fibrinogen beta chain)
- DCLRE1A (DNA cross-link repair 1A)
- HSP90AA1 (heat shock protein 90 alpha family class A member 1)
- ATM (ATM serine/threonine kinase)
- SLAMF6 (SLAM family member 6)
- SLC16A2 (solute carrier family 16 member 2)
- UBE4B (ubiquitination factor E4B)
- C5AR1 (complement C5a receptor 1)
- FGF9 (fibroblast growth factor 9)
- SOD1 (superoxide dismutase 1)
- INS (insulin)
- TLR2 (toll like receptor 2)
- MYH6 (myosin heavy chain 6)
- ITGAV (integrin subunit alpha V)
- GALM (galactose mutarotase)
- CDC34 (cell division cycle 34, ubiquitin conjugating enzyme)
- STAT5A (signal transducer and activator of transcription 5A)
- RAP1GAP (RAP1 GTPase activating protein)
- ABCA1 (ATP binding cassette subfamily A member 1)
- DYNLL1 (dynein light chain LC8-type 1)
- C5 (complement C5)
- NCF2 (neutrophil cytosolic factor 2)
- CD209 (CD209 molecule)
- SERPINC1 (serpin family C member 1)
- GLIPR1 (GLI pathogenesis related 1)
- APAF1 (apoptotic peptidase activating factor 1)
- ITGA2B (integrin subunit alpha 2b)
- HTT (huntingtin)
- CIB1 (calcium and integrin binding 1)
- UBE2D3 (ubiquitin conjugating enzyme E2 D3)
- CXCR1 (C-X-C motif chemokine receptor 1)
- CTBP2 (C-terminal binding protein 2)
- CD36 (CD36 molecule (CD36 blood group))
- TGM2 (transglutaminase 2)
- UBE2N (ubiquitin conjugating enzyme E2 N)
- INF2 (inverted formin 2)
- CD38 (CD38 molecule)
- MAPT (microtubule associated protein tau)
- ATF6 (activating transcription factor 6)
- KLRK1 (killer cell lectin like receptor K1)
- CDCA8 (cell division cycle associated 8)
- VEGFA (vascular endothelial growth factor A)
- BAX (BCL2 associated X, apoptosis regulator)
- OAZ1 (ornithine decarboxylase antizyme 1)
- MYH9 (myosin heavy chain 9)
- IAPP (islet amyloid polypeptide)
- PLP1 (proteolipid protein 1)
- GYPB (glycophorin B (MNS blood group))
- MAN1B1 (mannosidase alpha class 1B member 1)
- CLEC1B (C-type lectin domain family 1 member B)
- STK4 (serine/threonine kinase 4)
- MTERF1 (mitochondrial transcription termination factor 1)
- APOA1 (apolipoprotein A1)
- GGH (gamma-glutamyl hydrolase)
- VWF (von Willebrand factor)
- HLA-G (major histocompatibility complex, class I, G)
- PTBP1 (polypyrimidine tract binding protein 1)
- ITGB3 (integrin subunit beta 3)
- EGFR (epidermal growth factor receptor)
- TNPO3 (transportin 3)
- TUBG1 (tubulin gamma 1)
- TNFSF15 (TNF superfamily member 15)
- APP (amyloid beta precursor protein)
- PLEK (pleckstrin)
- ALOX5AP (arachidonate 5-lipoxygenase activating protein)
- GSTP1 (glutathione S-transferase pi 1)
- LAMC2 (laminin subunit gamma 2)
- SUMF1 (sulfatase modifying factor 1)
- SNCA (synuclein alpha)
- AQP2 (aquaporin 2)
- IGFBP2 (insulin like growth factor binding protein 2)
- RNF8 (ring finger protein 8)
- B2M (beta-2-microglobulin)
- IREB2 (iron responsive element binding protein 2)
- BIRC5 (baculoviral IAP repeat containing 5)
- VTN (vitronectin)
- CERT1 (ceramide transporter 1)
- BIRC2 (baculoviral IAP repeat containing 2)
- RASA1 (RAS p21 protein activator 1)
- ZEB1 (zinc finger E-box binding homeobox 1)
- CPOX (coproporphyrinogen oxidase)
- FIS1 (fission, mitochondrial 1)
